# positive regulation of cAMP/PKA signal transduction

Organism: Bos taurus
Source: Gene Ontology annotations
Aspect: biological process
Evidence codes: IBA biological aspect of ancestor; IEA electronic annotation; ISS sequence or structural similarity

Any process that activates or increases the frequency, rate or extent of cAMP/PKA signal transduction.

Genes annotated directly (8):
- NPS (neuropeptide S): involved in, IEA; ISS
- ADIPOQ (adiponectin, C1Q and collagen domain containing): involved in, ISS
- GHRH (growth hormone releasing hormone): involved in, IBA
- RAMP3 (receptor activity modifying protein 3): involved in, IEA
- MYOM1 (myomesin 1): involved in, IEA
- MC1R (melanocortin 1 receptor): involved in, IBA; IEA
- VIP (vasoactive intestinal peptide): involved in, IBA
- ADCYAP1 (adenylate cyclase activating polypeptide 1): involved in, IBA

Identifier: GO:0141163
Synonyms: positive regulation of cAMP/PKA signaling
Parent terms: is a regulation of cAMP/PKA signal transduction; is a positive regulation of intracellular signal transduction
Regulates: positively regulates cAMP/PKA signal transduction
